mitochondrial tRNA 5'-end processing
Xenopus tropicalis, Gene Ontology annotations

The process in which the 5' end of a pre-tRNA molecule is converted to that of a mature tRNA in the mitochondrion.

Identifier: GO:0097745
Parent terms: is a mitochondrial RNA 5'-end processing; is a mitochondrial tRNA processing; is a tRNA 5'-end processing
Aspect: biological process
Evidence codes: IBA biological aspect of ancestor; ISS sequence or structural similarity

Genes annotated directly (2):
- prorp (protein only RNase P catalytic subunit): involved in, IBA
- trmt10c (tRNA methyltransferase 10C, mitochondrial RNase P subunit): acts upstream of or within, ISS | involved in, IBA
